Char syndrome
Homo sapiens, Enrichr library Rare Diseases AutoRIF Gene Lists

Set type: genes associated with a disease
Resource: https://amp.pharm.mssm.edu/geneshot/

Genes (13):
- BMP2 (bone morphogenetic protein 2)
- BMP4 (bone morphogenetic protein 4)
- CITED2 (Cbp/p300 interacting transactivator with ED-rich tail 2)
- COL3A1 (collagen type III alpha 1 chain)
- EVC (EvC ciliary complex subunit 1)
- FBN1 (fibrillin 1)
- MPG (N-methylpurine DNA glycosylase)
- NKX2-5 (NK2 homeobox 5)
- TBX5 (T-box transcription factor 5)
- TF (transferrin)
- TFAP2A (transcription factor AP-2 alpha)
- TFAP2B (transcription factor AP-2 beta)
- TFAP2C (transcription factor AP-2 gamma)
